Organism: Rattus norvegicus
Source: Gene Ontology annotations
Aspect: biological process
Evidence codes: ISS sequence or structural similarity

Genes annotated directly: involved in, ISS (4):
- Cacna1c (calcium voltage-gated channel subunit alpha1 C)
- Cacna1d (calcium voltage-gated channel subunit alpha1 D)
- Orai1 (ORAI calcium release-activated calcium modulator 1)
- Stim1 (stromal interaction molecule 1)

Further genes annotated to more specific terms (1):
Acr

GO term: positive regulation of adenylate cyclase activity
Any process that activates or increases the frequency, rate or extent of adenylate cyclase activity.
Identifier: GO:0045762
Synonyms: positive regulation of adenylyl cyclase activity; up regulation of adenylate cyclase activity; up-regulation of adenylate cyclase activity; upregulation of adenylate cyclase activity
Parent terms: is a positive regulation of cyclase activity; is a regulation of adenylate cyclase activity; is a positive regulation of lyase activity
Child terms with annotated genes: activation of adenylate cyclase activity (1)
